TG(22:1(13Z)/20:3n6/18:2(9Z,12Z))
Homo sapiens, Harmonizome dataset HMDB Metabolites of Enzymes

Link: http://www.hmdb.ca/metabolites/HMDB51716
Set type: metabolite
Association: protein-metabolite associations by manual literature curation
Measurement: association by literature curation

Genes (34):
- PNPLA3 (patatin like domain 3, 1-acylglycerol-3-phosphate O-acyltransferase)
- CD36 (CD36 molecule (CD36 blood group))
- CETP (cholesteryl ester transfer protein)
- CEL (carboxyl ester lipase)
- PNLIP (pancreatic lipase)
- LIPA (lipase A, lysosomal acid type)
- PNPLA4 (patatin like domain 4, phospholipase and triacylglycerol lipase)
- LIPF (lipase F, gastric type)
- APOA1 (apolipoprotein A1)
- APOC3 (apolipoprotein C3)
- MOGAT2 (monoacylglycerol O-acyltransferase 2)
- APOE (apolipoprotein E)
- SLC27A1 (solute carrier family 27 member 1)
- MOGAT3 (monoacylglycerol O-acyltransferase 3)
- LIPE (lipase E, hormone sensitive type)
- MTTP (microsomal triglyceride transfer protein)
- DGAT2 (diacylglycerol O-acyltransferase 2)
- CPT1A (carnitine palmitoyltransferase 1A)
- CPT1B (carnitine palmitoyltransferase 1B)
- CPT2 (carnitine palmitoyltransferase 2)
- CES1 (carboxylesterase 1)
- LIPG (lipase G, endothelial type)
- DGAT1 (diacylglycerol O-acyltransferase 1)
- APOB (apolipoprotein B)
- APOA4 (apolipoprotein A4)
- P4HB (prolyl 4-hydroxylase subunit beta)
- MGLL (monoglyceride lipase)
- LPL (lipoprotein lipase)
- MOGAT1 (monoacylglycerol O-acyltransferase 1)
- PNLIPRP2 (pancreatic lipase related protein 2 (gene/pseudogene))
- APOA5 (apolipoprotein A5)
- LIPC (lipase C, hepatic type)
- PNLIPRP1 (pancreatic lipase related protein 1)
- PLB1 (phospholipase B1)
